Organism: Mus musculus
Source: CellMarker 2.0
Tissue: Epithelium
Condition: normal

Marker genes (1):
- Clcnka (chloride channel, voltage-sensitive Ka): review (PMID 31253652)

Cell type: Thin Ascending Limb cell, Epithelium
Papers: Renal-Tubule Epithelial Cell Nomenclature for Single-Cell RNA-Sequencing Studies. Journal of the American Society of Nephrology : JASN 2019 (PMID 31253652)
